# UTP:arabinose-1-phosphate uridylyltransferase activity

Organism: Arabidopsis thaliana
Source: Gene Ontology annotations
Aspect: molecular function
Evidence codes: IDA direct assay

Catalysis of the reaction: alpha-L-arabinose 1-phosphate + UTP = UDP-L-arabinose + diphosphate.

Genes annotated directly (1):
- USP (UDP-sugar pyrophosphorylase): enables, IDA PMID:17341835

Identifier: GO:0010491
Parent terms: is a UTP-monosaccharide-1-phosphate uridylyltransferase activity
